magnesium ion transmembrane transporter activity
Homo sapiens, Harmonizome dataset GO Molecular Function Annotations 2025

Catalysis of the transfer of magnesium (Mg) ions from one side of a membrane to the other. (Gene Ontology, GO_0015095)

Link: http://amigo.geneontology.org/amigo/term/GO:0015095
Set type: molecular function
Association: gene-molecular function associations from curated gene annotations
Measurement: association by literature curation

Genes (15):
- CNNM2 (cyclin and CBS domain divalent metal cation transport mediator 2)
- TRPM6 (transient receptor potential cation channel subfamily M member 6)
- ZDHHC13 (zDHHC palmitoyltransferase 13)
- SLC41A3 (solute carrier family 41 member 3)
- TRPM7 (transient receptor potential cation channel subfamily M member 7)
- MRS2 (magnesium transporter MRS2)
- TUSC3 (tumor suppressor candidate 3)
- NIPA1 (NIPA magnesium transporter 1)
- MAGT1 (magnesium transporter 1)
- SLC41A1 (solute carrier family 41 member 1)
- CNNM4 (cyclin and CBS domain divalent metal cation transport mediator 4)
- SLC41A2 (solute carrier family 41 member 2)
- CLDN16 (claudin 16)
- TMEM94 (transmembrane protein 94)
- MMGT1 (membrane magnesium transporter 1)
